GO term: cellular response to bile acid
Species: Sus scrofa
Database: Gene Ontology annotations
Description: Any process that results in a change in state or activity of a cell (in terms of movement, secretion, enzyme production, gene expression, etc.) as a result of a bile acid stimulus.
Identifier: GO:1903413
Parent terms: is a cellular response to lipid; is a cellular response to oxygen-containing compound; is a response to bile acid
Aspect: biological process
Evidence codes: IEA electronic annotation

Genes annotated directly (3):
- DGKQ (diacylglycerol kinase theta): involved in, IEA
- GPBAR1 (G protein-coupled bile acid receptor 1): involved in, IEA
- NR1H4 (nuclear receptor subfamily 1 group H member 4): involved in, IEA
